Organism: Xenopus tropicalis
Source: Gene Ontology annotations
Aspect: molecular function
Evidence codes: IBA biological aspect of ancestor; IEA electronic annotation

Genes annotated directly (3):
- hsd11b1 (hydroxysteroid (11-beta) dehydrogenase 1): enables, IBA
- paqr8 (progestin and adipoQ receptor family member 8): enables, IBA
- shbg (sex hormone binding globulin): enables, IBA

Genes annotated directly: enables, IEA (9):
esr1 esrrgr pgr nr3c1 esrrg esrrb esrra esr2 ar

Further genes annotated to more specific terms (44):
cetp, erlin1, gc, gpr141, gpr17, gpr183, gpr183.2, GPR205A, gramd1a, gramd1b, gramd1c, insig1, insig2, LOC100496628, LOC101730739, LOC101733674, LOC116412463, npc1, npc1l1, npc2, nr3c2, osbp, osbp2, osbpl10, osbpl11,
osbpl1a, osbpl2, osbpl3, osbpl6, osbpl8, osbpl9, rora, rorc, scap, soat1, soat2, star, stard3, stard3nl, stard4, stard5, tmem221, tmem97, vdr

GO term: steroid binding
Binding to a steroid, any of a large group of substances that have in common a ring system based on 1,2-cyclopentanoperhydrophenanthrene.
Identifier: GO:0005496
Parent terms: is a lipid binding
Child terms with annotated genes: vitamin D binding (2); sterol binding (41); steroid hormone binding (1)
